# viable elongated vegetative cell (part 2 of 2)

Organism: Schizosaccharomyces pombe
Source: PomBase single-locus phenotype annotations

A cell morphology phenotype in which a vegetative cell is viable and longer than normal, and has a greater length:diameter ratio than normal.

Genes whose perturbation gives this phenotype, continued:
- tpz1: tpz1-Y439R,L445R (amino_acid_mutation, Not assayed or wild type, microscopy) PMID:25330395; tpz1-L449R (amino_acid_mutation, Not assayed or wild type, microscopy) PMID:25330395
- hus5: hus5.17 (nucleotide_mutation, Not assayed or wild type, microscopy) PMID:12597774; hus5.62 (amino_acid_mutation, Not assayed or wild type, microscopy) PMID:7768995; hus5.62 (amino_acid_mutation, Not assayed or wild type, microscopy) PMID:12597774; 1 more
- fkh1: fkh1delta (deletion, microscopy) PMID:23551936
- gcn2: gcn2delta (deletion, microscopy) PMID:17952063
- ubc4: ubc4delta (deletion, microscopy) PMID:23697806
- hpt1: hpt1delta (deletion, microscopy) PMID:23697806
- ebs1: esl1delta (deletion, microscopy) PMID:23697806
- ria1: ria1delta (deletion, experimental phenotypic) PMID:25373780
- spn1: spn1delta (deletion, microscopy) PMID:23697806
- ddb1: ddb1delta (deletion, microscopy) PMID:23697806; ddb1delta (deletion, microscopy) PMID:12181326
- rhp6: rhp6delta (deletion, microscopy) PMID:23697806; rhp6-788 (unknown, Not assayed or wild type, microscopy) PMID:10224243
- tho7: tho7delta (deletion, microscopy) PMID:23697806
- fal1: fal1delta (deletion, microscopy) PMID:23697806
- rga5: rga5delta (deletion, microscopy) PMID:23697806
- rsm1: rsm1delta (deletion, microscopy) PMID:23697806
- toe4 (transcription factor): toe4+ (wild_type, Overexpression, microscopy) PMID:23695302
- dnt1: dnt1delta (deletion, microscopy) PMID:24006256
- dbr1 (RNA lariat debranching enzyme Dbr1): dbr1delta (deletion, microscopy) PMID:23697806; dbr1delta (deletion, microscopy) PMID:9001235; dbr1::leu1+ (disruption, Not assayed or wild type, cell growth assay) PMID:10982890
- SPOM_SPBC1773.16C: SPBC1773.16c+ (wild_type, Overexpression, microscopy) PMID:23695302
- esc1: esc1+ (wild_type, Overexpression, microscopy) PMID:23695302
- slm9: slm9delta (deletion, microscopy) PMID:23697806; slm9delta (deletion, microscopy) PMID:20976105; slm9delta (deletion, microscopy) PMID:16428807
- mim2: mim2delta (deletion, microscopy) PMID:21270388
- elf1: elf1delta (deletion, microscopy) PMID:23697806; elf1delta (deletion, microscopy) PMID:29844133
- php5: php5delta (deletion, microscopy) PMID:23697806; php5+ (wild_type, Overexpression, microscopy) PMID:23695302
- msh1: msh1delta (deletion, microscopy) PMID:23697806
- hip4: hip4delta (deletion, microscopy) PMID:23697806; hip4delta (deletion, microscopy) PMID:20976105
- map1: map1+ (wild_type, Overexpression, microscopy) PMID:23695302
- orc1: rid1-1 (nucleotide_mutation, Not assayed or wild type, microscopy) PMID:20799962
- nak1: nak1-orb6 (fusion_or_chimera, Ectopic, microscopy) PMID:20805322
- rqh1: rad12-502 (amino_acid_mutation, Not assayed or wild type, microscopy) PMID:9566891; rqh1::ura4 (disruption, Not assayed or wild type, microscopy) PMID:9566891
- pcn1: pcn1-1 (amino_acid_mutation, Not assayed or wild type, microscopy) PMID:8663159; pcn1-5 (amino_acid_mutation, Not assayed or wild type, microscopy) PMID:8663159; pcn1-26 (amino_acid_mutation, Not assayed or wild type, microscopy) PMID:8663159
- exo2: exo2delta (deletion, microscopy) PMID:23697806; exo2delta (deletion, microscopy) PMID:8781170
- pcr1: pcr1delta (deletion, microscopy) PMID:8552099; pcr1+ (wild_type, Overexpression, microscopy) PMID:23695302
- rsc1: rsc1delta (deletion, microscopy) PMID:23697806
- chk1: chk1+ (wild_type, Overexpression, microscopy) PMID:9042863
- smc6: rad18-X (unknown, Not assayed or wild type, microscopy) PMID:8524274
- clr6: clr6-1 (amino_acid_mutation, Not assayed or wild type, cell growth assay) PMID:26510788
- SPOM_SPAC25B8.11: SPAC25B8.11+ (wild_type, Overexpression, microscopy) PMID:23695302
- etf1: etf1delta (deletion, experimental phenotypic) PMID:25373780
- mrp1 (ncRNA): mrp1-RR90 (partial_nucleotide_deletion, Not assayed or wild type, microscopy) PMID:8887563
- gpd1: gpd1delta (deletion, microscopy) PMID:23697806
- mus81: mus81delta (deletion, microscopy) PMID:23697806
- ste20: ste20-3 (unknown, Not assayed or wild type, cell growth assay) PMID:10467002; ste20delta (deletion, microscopy) PMID:23697806; ste20delta (deletion, cell growth assay) PMID:10467002; 1 more
- nbs1: nbs1-delta-FHA (partial_amino_acid_deletion, Knockdown, microscopy) PMID:19804755; nbs1delta (deletion, microscopy) PMID:12944481; nbs1-delta-FHA-BRCT1-2 (partial_amino_acid_deletion, Not assayed or wild type, microscopy) PMID:19804755; 1 more
- mmb1: mmb1delta (deletion, microscopy) PMID:23697806; mmb1delta (deletion, microscopy) PMID:15797925
- slx8: slx8-29 (unknown, Not assayed or wild type, microscopy) PMID:27398807
- ubp2: ubp2delta (deletion, microscopy) PMID:27151298
- elp4: elp4delta (deletion, microscopy) PMID:23697806; elp4delta (deletion, experimental phenotypic) PMID:25373780
- yox1: yox1delta (deletion, microscopy) PMID:23697806; yox1+ (wild_type, Overexpression, microscopy) PMID:23695302
- phx1: phx1+ (wild_type, Overexpression, microscopy) PMID:23695302
- rps1102: rps1102delta (deletion, microscopy) PMID:23697806
- nht1: nht1+ (wild_type, Overexpression, microscopy) PMID:23695302
- cwf12: cwf12delta (deletion, microscopy) PMID:23697806
- usp102: usp102delta (deletion, microscopy) PMID:23697806
- puc1 (G1 cyclin Puc1): puc1+ (wild_type, Overexpression, microscopy) PMID:1828291
- cph2: cph2delta (deletion, experimental phenotypic) PMID:25373780
- tpr1: tpr1delta (deletion, microscopy) PMID:23697806
- nse6: nse6delta (deletion, microscopy) PMID:23697806
- klp5: klp5delta (deletion, cell growth assay) PMID:11967147
- lsg1: lsg1delta (deletion, microscopy) PMID:23697806
- lsm1: lsm1delta (deletion, microscopy) PMID:23697806
- mcb1: mcb1-D2 (partial_amino_acid_deletion, Not assayed or wild type, microscopy) PMID:21813639; mcb1-D22 (amino_acid_deletion_and_mutation, Not assayed or wild type, microscopy) PMID:21813639
- cay1: cay1delta (deletion, microscopy) PMID:23697806; cay1delta (deletion, microscopy) PMID:25398909
- efc25: efc25+ (wild_type, Overexpression, microscopy) PMID:12052869
- top3: top3+ (wild_type, Overexpression, microscopy) PMID:12724426
- cds1 (replication checkpoint kinase cds1): cds1+ (wild_type, Overexpression, microscopy) PMID:9572736; cds1+ (wild_type, Overexpression, microscopy) PMID:19357077; cds1-deltaC (partial_amino_acid_deletion, Overexpression, microscopy) PMID:19357077
- rcd1: rcd1delta (deletion, microscopy) PMID:9447985
- blt1: blt1delta (deletion, microscopy) PMID:31041892
- mcl1 (DNA polymerase alpha accessory factor Mcl1): mcl1delta (deletion, microscopy) PMID:23697806; mcl1delta (deletion, experimental phenotypic) PMID:25373780; mcl1delta (deletion, microscopy) PMID:15915339
- brl1: brl1delta (deletion, microscopy) PMID:23697806
- SPOM_SPCC757.04: SPCC757.04+ (wild_type, Overexpression, microscopy) PMID:23695302
- coa2: coa2delta (deletion, microscopy) PMID:21270388
- wis1: wis1-K349R (amino_acid_mutation, Overexpression, microscopy) PMID:9718372; wis1delta (deletion, microscopy) PMID:23697806; wis1delta (deletion, microscopy) PMID:8832415; 10 more
- hip1: hip1delta (deletion, microscopy) PMID:20976105; hip1delta (deletion, microscopy) PMID:16428807
- swd3: swd3delta (deletion, microscopy) PMID:23697806
- hob1: hob1delta (deletion, microscopy) PMID:12569356
- ubx3: ubx3delta (deletion, microscopy) PMID:23697806
- toe1: toe1+ (wild_type, Overexpression, microscopy) PMID:23695302
- wdr70 (WD repeat-containing protein): wdr70delta (deletion, microscopy) PMID:27098497; wdr70-DWD (amino_acid_mutation, Not assayed or wild type, microscopy) PMID:27098497
- cwf29: cwf29delta (deletion, microscopy) PMID:23697806
- mbx2: mbx2+ (wild_type, Overexpression, microscopy) PMID:23695302; mbx2+ (wild_type, Overexpression, microscopy) PMID:23311928
- ams2: ams2+ (wild_type, Overexpression, microscopy) PMID:23695302
- hst4: hst4delta (deletion, microscopy) PMID:23697806
- med20 (mediator complex subunit Med20): med20delta (deletion, experimental phenotypic) PMID:25373780
- zas1: zas1+ (wild_type, Overexpression, microscopy) PMID:23695302
- sin1: sin1delta (deletion, microscopy) PMID:23697806; sin1delta (deletion, microscopy) PMID:18235227
- sbh1: sbh1delta (deletion, experimental phenotypic) PMID:25373780
- hhp1: hhp1::ura4+(nt544) (disruption, Null, microscopy) PMID:8026462
- trt1: trt1delta (deletion, microscopy) PMID:23697806
- gad8: gad8delta (deletion, microscopy) PMID:23697806; gad8delta (deletion, microscopy) PMID:12805221
- pyp3: pyp3delta (deletion, microscopy) PMID:1464318
- prz1: prz1+ (wild_type, Overexpression, microscopy) PMID:23695302
- SPOM_SPAC19B12.07C: SPAC19B12.07c+ (wild_type, Overexpression, microscopy) PMID:23695302
- alm1: alm1delta (deletion, microscopy) PMID:10660053
- mhf2 (FANCM-MHF complex subunit Mhf2): mhf2delta (deletion, microscopy) PMID:23697806
- shg1: shg1delta (deletion, microscopy) PMID:23697806
- cgs2: cgs2delta (deletion, microscopy) PMID:23697806
- hsf1: hsf1+ (wild_type, Overexpression, microscopy) PMID:23695302
- SPOM_SPAC2H10.01 (transcription factor): SPAC2H10.01+ (wild_type, Overexpression, microscopy) PMID:23695302
- rsv2: rsv2+ (wild_type, Overexpression, microscopy) PMID:23695302
- pyp1: pyp1+ (wild_type, Overexpression, microscopy) PMID:7937842; pyp1+ (wild_type, Overexpression, microscopy) PMID:7501024; pyp1-R476K (amino_acid_mutation, Overexpression, microscopy) PMID:7937842; 2 more
- SPOM_SPCC417.09C: sdr1+ (wild_type, Overexpression, microscopy) PMID:23695302
- cbf11 (DNA-binding transcription factor, CBF1/Su(H)/LAG-1 family Cbf11): cbf11+ (wild_type, Overexpression, microscopy) PMID:23695302
- vps16: vps16delta (deletion, experimental phenotypic) PMID:25373780
- atf21: atf21+ (wild_type, Overexpression, microscopy) PMID:23695302
- spd1: spd1+ (wild_type, Overexpression, microscopy) PMID:24652833
- sec2302: sec2302delta (deletion, experimental phenotypic) PMID:25373780
- npr2: npr2delta (deletion, microscopy) PMID:23697806
- pho4: pho4delta (deletion, microscopy) PMID:23697806
- srk1: srk1+ (wild_type, Overexpression, microscopy) PMID:12080074
- rpl2101: rpl2101delta (deletion, microscopy) PMID:23697806
- hap2: hap2delta (deletion, microscopy) PMID:23697806
- dcd1: dcd1delta (deletion, microscopy) PMID:23697806
- bgs4: bgs4-W760S,A914V (amino_acid_mutation, Not assayed or wild type, microscopy) PMID:21115488
- sty1: sty1delta (deletion, microscopy) PMID:23697806; sty1delta (deletion, microscopy) PMID:10233158; sty1delta (deletion, microscopy) PMID:17952063; 7 more
- ser1: ser1delta (deletion, microscopy) PMID:25552606
- rxt2: rxt2delta (deletion, microscopy) PMID:23697806; rxt2delta (deletion, experimental phenotypic) PMID:25373780
- nrm1: nrm1delta (deletion, microscopy) PMID:23697806
- cpc2: cpc2delta (deletion, microscopy) PMID:23697806; cpc2delta (deletion, microscopy) PMID:10805744; cpc2delta (deletion, microscopy) PMID:11263963
- taz1 (telomere length regulator): taz1delta (deletion, microscopy) PMID:25398909
- SPOM_SPCC965.10: SPCC965.10+ (wild_type, Overexpression, microscopy) PMID:23695302
- pfh1: pfh1-R20 (nucleotide_mutation, Not assayed or wild type, microscopy) PMID:12409464
- ulp1: ulp1delta (deletion, microscopy) PMID:23697806
- rad52: rad52delta (deletion, microscopy) PMID:23697806
- pop1: pop1delta (deletion, microscopy) PMID:10209119; pop1delta (deletion, microscopy) PMID:9990507
- cid14: cid14delta (deletion, microscopy) PMID:23697806
- cbf12: cbf12+ (wild_type, Overexpression, microscopy) PMID:23695302
- elp6 (elongator complex subunit Elp6): elp6delta (deletion, microscopy) PMID:23697806; elp6delta (deletion, experimental phenotypic) PMID:25373780
- prf1: prf1delta (deletion, microscopy) PMID:23697806
- cdt2: cdt2delta (deletion, microscopy) PMID:23697806; cdt2delta (deletion, experimental phenotypic) PMID:25373780
- cdc17: cdc17+ (wild_type, Knockdown, cell growth assay) PMID:14752051; cdc17+ (wild_type, Overexpression, cell growth assay) PMID:14752051; cdc17-Ndelta31 (partial_amino_acid_deletion, Overexpression, cell growth assay) PMID:14752051; 2 more
- mid2: mid2-336-704 (partial_amino_acid_deletion, Overexpression, microscopy) PMID:12668659; mid2delta (deletion, microscopy) PMID:23697806
- hip3 (histone chaperone Hip3): hip3delta (deletion, microscopy) PMID:23697806; hip3delta (deletion, microscopy) PMID:20976105; hip3delta (deletion, microscopy) PMID:16428807
- pnk1: pnk1delta (deletion, microscopy) PMID:23697806
- rtr1: rtr1delta (deletion, experimental phenotypic) PMID:25373780
- erd1: erd1delta (deletion, experimental phenotypic) PMID:25373780
- ssb3: ssb3delta (deletion, microscopy) PMID:20885790
- dss1: dss1delta (deletion, cell growth assay) PMID:10373512
- SPOM_SPAC607.02C: SPAC607.02cdelta (deletion, microscopy) PMID:25552606
- win1: win1delta (deletion, cell growth assay) PMID:9693384; win1-1 (unknown, Not assayed or wild type, microscopy) PMID:1588914; win1-1 (unknown, Not assayed or wild type, microscopy) PMID:9321395; 2 more
- pop2: pop2delta (deletion, microscopy) PMID:10209119; pop2delta (deletion, microscopy) PMID:9990507

Further genes annotated to more specific terms (73):
- lid2 (Lid2 complex histone demethylase subunit Lid2)
- rga7 (Rho-type GTPase-activating protein Rga7)
- uaf2 (U2 auxiliary factor small subunit Uaf2)
- ras1 (GTPase Ras1)
- myo1 (myosin I myo1)
- sid2 (serine/threonine protein kinase (NDR family) Sid2)
- kms2 (protein Kms2)
- act1 (actin)
- cwf11 (protein Cwf11)
- rlc1 (myosin II regulatory light chain Rlc1)
- ral2 (Ras1-Scd pathway protein Ral2)
- mpr1 (histidine-containing response regulator phosphotransferase Mpr1)
- nif1 (SEL1/TPR repeat protein, protein kinase inhibitor Nif1)
- cdc4 (myosin II light chain cdc4)
- naa25 (NatB N-acetyltransferase complex regulatory subunit Naa25)
- pck1 (protein kinase C (PKC)-like Pck1)
- ppb1 (calcium-dependent serine/threonine protein phosphatase calcineurin catalytic subunit Ppb1)
- shk1 (PAK-like kinase Shk1)
- spn4 (septin Spn4)
- mid1 (anillin-related medial ring protein Mid1)
- pek1 (MAP kinase kinase Pek1)
- imp2 (F-BAR domain protein Imp2)
- kgd1 (alpha-ketoglutarate dehydrogenase)
- amo1 (nuclear rim protein Amo1)
- ksg1 (serine/threonine protein kinase Ksg1)
- alp31 (tubulin-specific chaperone cofactor A Alp31)
- alp13 (Clr6 histone deacetylase complex, chromodomain subunit Alp13/Eaf3)
- pof10 (F-box/WD repeat protein Pof10)
- rho1 (Rho family GTPase Rho1)
- med31 (mediator complex subunit Med31)
- atf1 (Atf-CREB family transcription factor Atf1)
- alp14 (microtubule polymerase alp14)
- spt8 (SAGA complex subunit Spt8)
- its8 (pig-N family GPI synthesis protein)
- erg2 (C-8 sterol isomerase Erg2)
- asp1 (inositol hexakisphosphate kinase/inositol pyrophosphate synthase)
- pso2 (DNA 5' exonuclease)
- ace2 (DNA-binding transcription factor Ace2)
- kin1 (MARK/PAR-1 kinase Kin1)
- efm2 (methyltransferase Rrg1)
- spa2 (GTPase-activating protein)
- pom1 (DYRK family cell polarity protein kinase Pom1)
- scd2 (Cdc42 GTPase complex scaffold subunit Scd2)
- cpp1 (protein farnesyltransferase beta subunit Cpp1)
- int6 (translation initiation factor)
- pmk1 (MAP kinase Pmk1)
- iec1 (Ino80 complex subunit Iec1)
- ask1 (DASH complex subunit Ask1)
- mal3 (microtubule-binding protein Mal3)
- pos1 (protein Pos1)
- ase1 (antiparallel microtubule cross-linking factor Ase1)
- klp8 (kinesin-like protein Klp8)
- trm140 (tRNA (cytosine) methyltransferase)
- sec3 (exocyst complex subunit Sec3)
- ecl1 (extender of chronological lifespan protein Ecl1)
- pps1 (CDP-diacylglycerol-serine O-phosphatidyltransferase Pps1)
- myo2 (myosin II heavy chain myo2)
- rga8 (putatiRho-type GTPase-activating protein Rga8)
- rga4 (Rho-type GTPase-activating protein Rga4)
- cnb1 (calcineurin regulatory subunit B)
- mms19 (TFIIH regulator Mms19)
- klp9 (kinesin-6 family microtubule motor protein Klp9)
- sep1 (DNA-binding forkhead transcription factor Sep1)
- asl1 (O-glucosyl hydrolase Asl1)
- spt20 (SAGA complex subunit Spt20)
- tea4 (tip elongation aberrant protein Tea4)
- tea1 (cell end marker Tea1)
- scd1 (RhoGEF Scd1)
- tef102 (translation elongation factor EF-1 alpha Ef1a-b)
- cdc8 (tropomyosin)
- alp11 (tubulin-specific chaperone cofactor B)
- moe1 (translation initiation factor eIF3d)
- pkd2 (plasma membrane TRP-like calcium ion channel Pkd2)

Identifier: FYPO:0001492
Synonyms: elongated viable vegetative cell; viable elongated cell during vegetative growth
Parent terms: is a elongated vegetative cell; is a viable vegetative cell with abnormal cell shape
Child terms with annotated genes: viable elongated multinucleate vegetative cell (6); viable elongated multiseptate vegetative cell (22); viable thin, elongated vegetative cell (2); viable curved elongated vegetative cell (22); viable branched, elongated vegetative cell (25); viable after spore germination with elongated germ tube (3); viable elongated vegetative cell with swollen medial region (4); viable elongated vegetative cell, elongated upon mitotic entry (38); viable elongated vegetative cell during phosphate starvation (1); viable elongated vegetative cell with increased cell diameter (11); elongated vegetative cell during sulfur starvation (3)
